# mast cell proliferation (GO:0070662)

Organism: Rattus norvegicus
Source: miEAA, GO Annotations indirect mature

microRNAs (1):
- rno-miR-193b-3p
